# STK33 (serine/threonine kinase 33)

Organism: Homo sapiens
Source: KEA3, BioGRID 2021 library
Content: binding partners from BioGRID

Interacting proteins (14):
USP5, PLEKHA4, GLYCTK, HSP90AA1, STK33, CALU, CDC37, USP15, CSK, APP, HERC2, HPD, BAG2, HSP90AB1
